Organism: Mus musculus
Source: MSigDB 2026.2.Mm, Mammalian Phenotype Ontology

Members (963):
1700034E13Rik 2510009E07Rik 2810408A11Rik 3425401B19Rik 4931422A03Rik 5430431A17Rik Abca1 Abca5 Abcc9 Abcg5 Abl1 Abtb1 Acan Ace Ace2 Ackr3 Acsl5 Actc1 Actc1dt Actn4 Acvr1c Acvrl1 Ada Adam17 Adam19
Adamts2 Adamts6 Adamtsl2 Adamtsl3 Adgrf1 Adh6a Adipoq Adm Adora2a Afg1l Agl Ago2 Agpat5 Agtr1a Ahr Aifm1 Ak7 Akap12 Akap13 Akr1d1 Aldh1a2 Aldh2 Alkbh7 Alpk3 Amelx
Amer1 Amigo3 Amn Amotl2 Ank1 Ankrd26 Ankub1 Ano5 Anxa1 Ap1ar Ap2b1 Ap4e1 Apc Aplnr Apobec1 Apoe Arb2a Arg2 Arhgap12 Arhgef12 Arl16 Arrb1 Asah1 Asb10 Asb7
Ascl5 Ash1l Asxl2 Asxl3 Ate1 Atf2 Atg2b Atg7 Atp13a3 Atp1a1 Atp2a2 Atp2b1 Atp5mg Atpaf1 Atr AU021092 B3gnt7 Babam1 Bach1 Barx1 Bbox1 Bbs12 Bcl2l15 Bcl7a Bcl7b
Bhlhe40 Bicral Birc6 Bltp1 Bltp2 Bmp10 Bmp3 Bmp4 Bod1 Braf Brd2 Brinp3 Bscl2 Btbd18 Btbd7 Btbd8 Btg1 Bysl Bzw2 C9 Cab39l Cabin1 Cacna1c Cacna1i Cacnb3
Cactin Calb1 Camk4 Canx Cap2 Card14 Casp8 Casq2 Cast Catsperz Cav1 Cav3 Cbx1 Cbx5 Ccdc110 Ccdc134 Ccdc25 Ccl28 Ccr2 Ccr3 Cd27 Cd2ap Cd300e Cd36 Cdc20
Cdh2 Cdh3 Cdk12 Cdk15 Cdk19 Cdk5rap1 Cdk7 Cdkn1b Cenpo Cep68 Cer1 Cfap299 Cgref1 Chd2 Chd7 Chga Chic2 Chrd Chrnb2 Chtf18 Churc1 Ciao2b Cimap1b Ckmt2 Clcnkb
Cldn19 Clip2 Cln6 Cln8 Clnk Clxn Cmtm3 Cmtr2 Cndp2 Cngb3 Cnot3 Cnot6l Cnot7 Cobl Cog5 Col1a1 Col1a2 Cops7a Cops8 Corin Cp Cpb2 Cpvl Crabp2 Crlf2
Crocc2 Crx Cryab Crygc Csnk2a1 Csrp3 Cst6 Ctag2l2 Ctnna3 Ctnnbip1 Ctsa Ctsl Cxadr Cyb561 Cyb5d2 Cybb Cygb Cyp11b1 Dach2 Dap Daxx Dazap1 Dbn1 Dbnl Dcaf15
Dcaf5 Dcaf8 Dcbld2 Dcdc2c Dcp2 Ddhd1 Ddias Ddx54 Dennd10 Des Dgat2l6 Dguok Dhx40 Dipk1a Disc1 Dkk1 Dkk4 Dlc1 Dmd Dnaaf4 Dnah11 Dnah5 Dnajb4 Dnase1l2 Dot1l
Dpm2 Drd5 Dsc2 Dsg2 Dtx4 Dusp14 Dusp16 Dusp18 Dusp6 Dydc2 Dynlrb2 E2f6 Eaf2 Ebf1 Ebf2 Ece1 Ecsit Eda Efemp2 Efnb2 Egfr Eif2ak1 Elk1 Elmod1 Eln
Elof1 Emc8 Emd Emsy Eng Enpp1 Entr1 Ep300 Epas1 Epb41l1 Epb41l4a Epb41l5 Epha10 Epo Erap1 Erbb2 Erg Ergic2 Ergic3 Erp44 Esr2 Esrp2 Etfb Etv6 Evc
Exd1 Ezh2 F3 Fabp3 Fam120a Fam120c Fam124a Fam161a Fam161b Fam167a Fam185a Fam221a Fam227b Fam53a Fancc Fancg Fancm Far2 Fastk Fat3 Fbn1 Fbn2 Fbxl3 Fbxo25 Fbxw18
Fbxw25 Fbxw5 Fbxw9 Fes Fgb Fgd5 Fgf13 Fgf20 Fgf9 Fgfr1 Fhip1b Fhip2b Fhl2 Fhod1 Fkbp1a Fkbp1b Flt3 Flvcr1 Fndc3b Fnip1 Folr1 Foxg1 Foxj1 Foxo3 Foxp3
Frmd6 Fsd2 Fstl3 Fubp1 Fxyd1 Gaa Gabarapl2 Gabra5 Gak Galnt1 Galnt12 Gapvd1 Garin1b Gars1 Gas2l3 Gas6 Gata5 Gimap6 Gimap8 Gja1 Gjb6 Gjc1 Gkn2 Gla Gle1
Glrb Gm10851 Gm45837 Gm5148 Gnb4 Gnptab Got2 Gpi1 Gpld1 Gpr142 Gpx7 Grb14 Grem2 Grin2b Grk5 Grm6 Grp Gsk3a Gsto2 Gucy1a1 Gucy2c Gulo Gys1 H1f10 H2-M5
Hacl1 Hadha Hand1 Hbegf Hcfc2 Hcn1 Hdac2 Hdac5 Hdac9 Hdgfl1 Heph Hey2 Hipk2 Hirip3 Hivep1 Hmga1 Hmgb1 Hmox2 Hopx Hoxa1 Hpdl Hprt1 Hras Hs3st3a1 Hsd11b2
Hsd17b1 Hsd17b11 Hsd17b3 Hsd17b4 Hspa5 Hspb1 Hspb2 Hspb8 Hspg2 Htr1b Huwe1 Ica1l Ide Idua Ier3 Ier5l Ifi204 Ift122 Igf2 Igf2r Il15 Il1r1 Il24 Inpp5f Ins2
Irx4 Itch Itgav Itgb3 Izumo1r Jam2 Jarid2 Jup Kcng2 Kcnh8 Kcnj8 Kcnmb1 Kcnn4 Kcnq1 Kctd5 Kctd9 Kif16b Kif26b Klf15 Klf3 Klf5 Klhl3 Klhl6 Klk1 Kras
Krt1 Krt17 Krt27 Krt34 Krtap7-1 Krtap8-1 Lactb Lama4 Lama5 Lamp2 Lancl2 Larp1 Lasp1 Lcn2 Ldb3 Ldha Lep Lepr Letmd1 Lgr6 Lhfpl6 Lhx5 Limk1 Lmna Lmod2
Lmod3 Lnpep Lox Lrig3 Lrp1 Lrp11 Lrp2 Lrp4 Lrp6 Lrrc10 Lrrc15 Lrrc17 Lrrc25 Lrrc30 Lrrtm2 Lst1 Lta Ltbp4 Luc7l Ly6e Ly86 Lztr1 Maf Man2a1 Mapk1
Mapk3 Mapk7 Mapkapk3 Mapkbp1 Marchf3 Marchf8 Mark2 Marveld2 Marveld3 Mb Mbd4 Mecp2 Med1 Mesd Mettl6 Mfng Mgrn1 Mid1 Mir129-2 Mir1a-2 Mir21a Mir503hg Mks1 Mllt10 Mmp8
Mon2 Morf4l1 Mos Mpdz Mplkip Mpv17 Mrps25 Mrps34 Msn Mstn Msx1 Mtg1 Mthfd2l Mto1 Mtus1 Mus81 Mybpc3 Myc Mycbp2 Myh1 Myh10 Myh6 Myl2 Mylk3 Myo3b
Myo6 Myoz2 Myzap Naa10 Naa38 Ncbp3 Ncf1 Ncoa5 Ncor1 Ndst1 Ndufs3 Ndufs6 Nebl Nek10 Nek2 Nek6 Nelfa Nemf Nes Neurl2 Nexn Nf1 Nfatc1 Nfatc4 Nhlrc3
Niban1 Nkx2-5 Nlrp9b Nmi Nmt1 Nnat Nos1 Nos1ap Nos3 Notch3 Nox4 Nppa Npr1 Nprl3 Nptn Nr1d1 Nrde2 Nrg1 Nrxn2 Ntf3 Ntrk3 Nudt19 Nuggc Obox7 Odc1
Odf4 Osm Osr1 Pabpc4 Pacsin2 Padi4 Pan2 Pank2 Pappa2 Parp2 Parp8 Parva Pate2 Pate4 Pax9 Pcbp3 Pcdha9 Pcsk4 Pcsk5 Pcsk9 Pdcd1 Pde12 Pdgfa Pdgfb Pdgfrb
Pdik1l Pdlim5 Pdlim7 Pdp1 Peli1 Pepd Pfkm Pgc Pgcka1 Pglyrp4 Pgm1 Phc1 Phf20l1 Pias1 Pibf1 Pitx2 Pkd1 Pla2g2f Pla2g4a Pla2g4b Plaat3 Plat Platr4 Plce1 Pln
Plppr5 Pmch Pnpla2 Pofut2 Polg Pou2f3 Ppargc1a Ppp1r3c Ppp2r5c Ppp4c Pram1 Pramel17 Prdm14 Prelid2 Prkab1 Prkag2 Prkg1 Prss1 Prss21 Prss35 Prss54 Prss55 Pskh1 Psmb11 Ptcd1
Ptchd4 Ptger1 Ptgis Ptgs2 Pth2r Ptpn11 Ptpn14 Ptpn5 Ptprb Ptprm Qki Rab19 Rab24 Rab32 Rab34 Rab36 Rab5a Raf1 Ranbp10 Rap1gap2 Rap1gds1 Rasa1 Rasa3 Rasd1 Rassf1
Rbl2 Rbm20 Rbm22 Rbms1 Rcan1 Rcc2 Resp18 Rgl1 Rgs9 Rhag Rhpn1 Ric1 Rilpl2 Rimklb Rit1 Rlim Rnd3 Rnf10 Rnf168 Rnf19b Rnf208 Rnf223 Rnf31 Rnf34 Robo1
Robo3 Rpa1 Rpl12 Rrad Rreb1 Rtl5 Ryr2 Sall3 Sanbr Scarb1 Scel Scg5 Scn5a Scnn1b Selenop Sema3a Sema4d Serac1 Serf1 Serpinb9 Setd5 Sfrp1 Sgcd Sgta Shisa6
Shld1 Sik1 Sik2 Sirt1 Sirt7 Six1 Slc22a5 Slc25a35 Slc25a4 Slc2a4 Slc35b4 Slc38a7 Slc45a3 Slc4a1 Slc6a20b Slc6a3 Slc6a4 Slc7a7 Slc8a1 Slc9b1 Slco4c1 Slit3 Slitrk2 Smarca1 Smarcad1
Smoc1 Smtn Smyd1 Snai2 Snhg14 Snrk Snrnp200 Sod2 Sod3 Sorbs2 Sos1 Sox14 Sox8 Spata31f3 Speg Spin4 Spink13 Spmap2l Spred1 Sprr3 Spryd4 Spta1 Sptb Sptbn1 Spz1
Srcin1 Srr Ss18 Ssbp2 Ssh1 Ssr1 Sstr2 Ssu2 Steap3 Stim1 Stk16 Stk38 Stox2 Stx11 Sult1a1 Sumo1 Synm Taco1 Tal1 Tbc1d20 Tbc1d25 Tbc1d4 Tbl1xr1 Tbx5 Tcap
Tceanc2 Tcf7l1 Tcirg1 Tdo2 Tead1 Tekt1 Terc Tfap4 Tfr2 Tgds Tgfa Tgfbr2 Thbs4 Thoc1 Timp3 Tkfc Tmem100 Tmem107 Tmem132a Tmem175 Tmem181a Tmem203 Tmem237 Tmem255b Tmem63c
Tmem79 Tmprss2 Tmprss6 Tnf Tnfaip8l1 Tnfrsf1a Tnks Tnnc1 Tnni3 Tnnt2 Tnxb Tomm6 Tph1 Traf6 Traf7 Trak1 Trappc1 Trappc10 Trappc2l Trex1 Trim54 Trim55 Trim63 Trp53 Tsc1
Tsc2 Tspan32 Ttc39a Ttc7 Ttll11 Ttll13 Ttn Tyk2 Tyro3 Ube2a Ube2b Ube2f Ube4b Ubtf Unc119 Usp12 Usp54 Uvrag Vamp4 Vav2 Vav3 Vcpkmt Vdr Vegfa Vegfb
Vegfd Vgll4 Vip Vnn3 Vps33a Vsig4 Vsig8 Wdhd1 Wdr11 Wdr45 Wfdc2 Whrn Wnt3a Wrap53 Wwtr1 Xirp1 Xirp2 Xpo1 Xrcc5 Zbed4 Zbtb32 Zc2hc1b Zc2hc1c Zc3h8 Zer1
Zfat Zfp14 Zfp398 Zfp418 Zfp42 Zfp474 Zfp52 Zfp787 Zfp961 Zfpm1 Zkscan17 Zmpste24 Zrsr2

Set: MP_ENLARGED_HEART
increase over normal size of the heart
Exact source: MP:0000274
